Organism: Homo sapiens
Source: Enrichr library PheWeb 2019
Set type: genes mapped to variants associated with a trait
Resource: http://pheweb.sph.umich.edu/

Genes (18):
ALDH1L1, ARHGAP36, CDCA7L, CDH26, ENOX2, FRMPD2, IGSF3, MGAT5B, MYBPC1, NFIL3, PITPNC1, PRDM16, RNF213, ROR2, RPS6KC1, TMX4, VIT, ZNF280C

Gene list: Sarcoidosis
